# MRPS33

Organism: Homo sapiens
Source: Enrichr library BioPlex 2017
Set type: proteins that physically interact with the named protein or belong to its complex
Resource: http://bioplex.hms.harvard.edu/

Genes (17):
- AURKAIP1 (aurora kinase A interacting protein 1)
- E4F1 (E4F transcription factor 1)
- MRPS11 (mitochondrial ribosomal protein S11)
- MRPS15 (mitochondrial ribosomal protein S15)
- MRPS27 (mitochondrial ribosomal protein S27)
- MRPS31 (mitochondrial ribosomal protein S31)
- MRPS34 (mitochondrial ribosomal protein S34)
- MRPS5 (mitochondrial ribosomal protein S5)
- PDGFB (platelet derived growth factor subunit B)
- RBM42 (RNA binding motif protein 42)
- RPL18 (ribosomal protein L18)
- SNRNP70 (small nuclear ribonucleoprotein U1 subunit 70)
- TRA2A (transformer 2 alpha homolog)
- TRMT10B (tRNA methyltransferase 10B)
- ZBTB48 (zinc finger and BTB domain containing 48)
- ZC3H3 (zinc finger CCCH-type containing 3)
- ZNF169 (zinc finger protein 169)
